# hydrolase activity, acting on carbon-nitrogen (but not peptide) bonds

Organism: Homo sapiens
Source: Harmonizome dataset GO Molecular Function Annotations 2015
Set type: molecular function

Catalysis of the hydrolysis of any carbon-nitrogen bond, C-N, with the exception of peptide bonds. (Gene Ontology, GO_0016810)

Genes (120):
- FAAH (fatty acid amide hydrolase)
- DPYS (dihydropyrimidinase)
- PADI2 (peptidyl arginine deiminase 2)
- ADAT1 (adenosine deaminase tRNA specific 1)
- AMPD1 (adenosine monophosphate deaminase 1)
- ASRGL1 (asparaginase and isoaspartyl peptidase 1)
- AFMID (arylformamidase)
- PGLYRP4 (peptidoglycan recognition protein 4)
- YDJC (YdjC chitooligosaccharide deacetylase homolog)
- ASPG (asparaginase)
- HDAC8 (histone deacetylase 8)
- NTAN1 (N-terminal asparagine amidase)
- NIT1 (nitrilase 1)
- NAAA (N-acylethanolamine acid amidase)
- PADI3 (peptidyl arginine deiminase 3)
- ADAD2 (adenosine deaminase domain containing 2)
- SIRT6 (sirtuin 6)
- VNN3P (vanin 3, pseudogene)
- SIN3B (SIN3 transcription regulator family member B)
- ACY1 (aminoacylase 1)
- AGA (aspartylglucosaminidase)
- AMPD2 (adenosine monophosphate deaminase 2)
- APOBEC4 (apolipoprotein B mRNA editing enzyme catalytic polypeptide like 4)
- SIRT7 (sirtuin 7)
- ASAH2 (N-acylsphingosine amidohydrolase 2)
- ACER3 (alkaline ceramidase 3)
- PGLYRP3 (peptidoglycan recognition protein 3)
- DDAH2 (DDAH family member 2, ADMA-independent)
- SALL1 (spalt like transcription factor 1)
- PADI4 (peptidyl arginine deiminase 4)
- MTA2 (metastasis associated 1 family member 2)
- GATM (glycine amidinotransferase)
- CAD (carbamoyl-phosphate synthetase 2, aspartate transcarbamylase, and dihydroorotase)
- BRMS1 (BRMS1 transcriptional repressor and anoikis regulator)
- CRMP1 (collapsin response mediator protein 1)
- ADA2 (adenosine deaminase 2)
- VNN1 (vanin 1)
- NADSYN1 (NAD synthetase 1)
- PDF (peptide deformylase, mitochondrial)
- AMDHD2 (amidohydrolase domain containing 2)
- APOBEC3H (apolipoprotein B mRNA editing enzyme catalytic subunit 3H)
- APOBEC3G (apolipoprotein B mRNA editing enzyme catalytic subunit 3G)
- AMDHD1 (amidohydrolase domain containing 1)
- SUDS3 (SIN3A corepressor complex component SDS3)
- DPYSL3 (dihydropyrimidinase like 3)
- ACER2 (alkaline ceramidase 2)
- BRMS1L (BRMS1 like transcriptional repressor)
- MTHFD2L (methylenetetrahydrofolate dehydrogenase (NADP+ dependent) 2 like)
- BTD (biotinidase)
- PADI1 (peptidyl arginine deiminase 1)
- ACY3 (aminoacylase 3)
- HDAC4 (histone deacetylase 4)
- PADI6 (peptidyl arginine deiminase 6)
- GDA (guanine deaminase)
- SIRT5 (sirtuin 5)
- NAALAD2 (N-acetylated alpha-linked acidic dipeptidase 2)
- HDAC10 (histone deacetylase 10)
- HDAC2 (histone deacetylase 2)
- ASPA (aspartoacylase)
- VNN2 (vanin 2)
- NGLY1 (N-glycanase 1)
- NIF3L1 (NGG1 interacting factor 3 like 1)
- AGMAT (agmatinase (putative))
- APOBEC2 (apolipoprotein B mRNA editing enzyme catalytic subunit 2)
- AMPD3 (adenosine monophosphate deaminase 3)
- MAPDA (N6-Methyl-AMP deaminase)
- ACER1 (alkaline ceramidase 1)
- HDAC7 (histone deacetylase 7)
- DPYSL4 (dihydropyrimidinase like 4)
- NACC2 (NACC family member 2)
- ATIC (5-aminoimidazole-4-carboxamide ribonucleotide formyltransferase/IMP cyclohydrolase)
- MTHFD2 (methylenetetrahydrofolate dehydrogenase (NADP+ dependent) 2, methenyltetrahydrofolate cyclohydrolase)
- GCH1 (GTP cyclohydrolase 1)
- DCTD (dCMP deaminase)
- ADA (adenosine deaminase)
- GLS2 (glutaminase 2)
- DARS1 (aspartyl-tRNA synthetase 1)
- APOBEC3B (apolipoprotein B mRNA editing enzyme catalytic subunit 3B)
- AICDA (activation induced cytidine deaminase)
- ADARB1 (adenosine deaminase RNA specific B1)
- DPYSL5 (dihydropyrimidinase like 5)
- GLS (glutaminase)
- HDAC6 (histone deacetylase 6)
- HDAC3 (histone deacetylase 3)
- OPLAH (5-oxoprolinase, ATP-hydrolysing)
- APOBEC3C (apolipoprotein B mRNA editing enzyme catalytic subunit 3C)
- HDAC11 (histone deacetylase 11)
- PGLYRP2 (peptidoglycan recognition protein 2)
- ADAD1 (adenosine deaminase domain containing 1)
- HDAC1 (histone deacetylase 1)
- APOBEC3F (apolipoprotein B mRNA editing enzyme catalytic subunit 3F)
- SIN3A (SIN3 transcription regulator family member A)
- CAT (catalase)
- APOBEC1 (apolipoprotein B mRNA editing enzyme catalytic subunit 1)
- NTAQ1 (N-terminal glutamine amidase 1)
- PGLYRP1 (peptidoglycan recognition protein 1)
- SIRT1 (sirtuin 1)
- DDAH1 (dimethylarginine dimethylaminohydrolase 1)
- NIT2 (nitrilase family member 2)
- DPYSL2 (dihydropyrimidinase like 2)
- UPB1 (beta-ureidopropionase 1)
- CDA (cytidine deaminase)
- SIRT2 (sirtuin 2)
- ASAH1 (N-acylsphingosine amidohydrolase 1)
- MTHFD1L (methylenetetrahydrofolate dehydrogenase (NADP+ dependent) 1 like)
- ZBP1 (Z-DNA binding protein 1)
- ACR (acrosin)
- ALLC (allantoicase)
- ARG1 (arginase 1)
- ADARB2 (adenosine deaminase RNA specific B2 (inactive))
- SIRT3 (sirtuin 3)
- PIGL (phosphatidylinositol glycan anchor biosynthesis class L)
- HDAC9 (histone deacetylase 9)
- MTHFD1 (methylenetetrahydrofolate dehydrogenase, cyclohydrolase and formyltetrahydrofolate synthetase 1)
- ADAR (adenosine deaminase RNA specific)
- ATXN3L (ataxin 3 like)
- HDAC5 (histone deacetylase 5)
- ADAT2 (adenosine deaminase tRNA specific 2)
- ARG2 (arginase 2)
- CD101 (CD101 molecule)

Link: http://amigo.geneontology.org/amigo/term/GO:0016810
